positive regulation of cholesterol efflux (GO:0010875)
Homo sapiens, miEAA, GO Annotations indirect mature

microRNAs (302):
hsa-miR-584-3p, hsa-miR-6883-5p, hsa-miR-17-5p, hsa-miR-4514, hsa-miR-6852-5p, hsa-miR-4791, hsa-miR-766-3p, hsa-miR-133b, hsa-miR-142-5p, hsa-miR-660-5p, hsa-miR-3689c, hsa-miR-3122, hsa-miR-6783-3p, hsa-miR-558, hsa-miR-500b-3p, hsa-miR-7854-3p, hsa-miR-6779-5p, hsa-miR-545-3p, hsa-miR-1273h-5p, hsa-miR-208b-5p, hsa-miR-6887-3p, hsa-miR-3180-5p, hsa-miR-4510, hsa-miR-205-5p, hsa-miR-616-3p,
hsa-miR-3679-3p, hsa-miR-6134, hsa-miR-1321, hsa-miR-6817-5p, hsa-miR-138-5p, hsa-miR-5196-5p, hsa-miR-6763-5p, hsa-miR-216b-3p, hsa-miR-214-5p, hsa-miR-4739, hsa-miR-8064, hsa-miR-1238-3p, hsa-miR-6130, hsa-miR-4758-3p, hsa-miR-449b-5p, hsa-miR-3175, hsa-miR-6730-3p, hsa-miR-4724-3p, hsa-miR-4667-5p, hsa-miR-424-5p, hsa-miR-92a-3p, hsa-miR-4786-5p, hsa-miR-1292-3p, hsa-miR-6788-5p, hsa-miR-181a-5p,
hsa-miR-22-3p, hsa-miR-6720-5p, hsa-miR-4632-5p, hsa-miR-6785-5p, hsa-miR-6734-3p, hsa-miR-130b-3p, hsa-miR-7-5p, hsa-miR-4793-3p, hsa-miR-1343-5p, hsa-miR-6879-5p, hsa-miR-660-3p, hsa-miR-7843-5p, hsa-miR-373-3p, hsa-miR-6811-3p, hsa-let-7b-5p, hsa-miR-520a-5p, hsa-miR-6727-3p, hsa-miR-3689a-3p, hsa-miR-135b-5p, hsa-miR-3150a-3p, hsa-miR-6747-3p, hsa-miR-4294, hsa-miR-3689b-3p, hsa-miR-331-3p, hsa-miR-155-5p,
hsa-miR-525-5p, hsa-miR-543, hsa-miR-25-3p, hsa-miR-670-3p, hsa-miR-642b-3p, hsa-miR-450a-1-3p, hsa-miR-520g-3p, hsa-miR-155-3p, hsa-miR-203a-3p, hsa-miR-208a-5p, hsa-miR-4645-5p, hsa-miR-6780a-5p, hsa-miR-3187-5p, hsa-miR-329-3p, hsa-miR-216a-5p, hsa-miR-192-5p, hsa-miR-759, hsa-miR-4468, hsa-miR-23b-3p, hsa-miR-124-3p, hsa-miR-4797-5p, hsa-miR-4517, hsa-miR-3663-3p, hsa-miR-324-3p, hsa-miR-556-5p,
hsa-miR-7106-5p, hsa-miR-5685, hsa-miR-6513-5p, hsa-miR-596, hsa-miR-409-5p, hsa-miR-320e, hsa-miR-221-3p, hsa-miR-34c-5p, hsa-miR-6745, hsa-miR-6165, hsa-miR-135a-5p, hsa-miR-6792-3p, hsa-miR-106b-5p, hsa-miR-296-5p, hsa-miR-4309, hsa-miR-5193, hsa-miR-3158-5p, hsa-miR-519d-3p, hsa-miR-4731-5p, hsa-miR-3202, hsa-miR-3165, hsa-miR-5004-3p, hsa-miR-30b-3p, hsa-miR-769-5p, hsa-miR-4769-3p,
hsa-miR-548at-5p, hsa-miR-612, hsa-miR-4530, hsa-miR-3929, hsa-miR-1304-3p, hsa-miR-335-5p, hsa-miR-181c-5p, hsa-miR-1289, hsa-miR-661, hsa-miR-30c-1-3p, hsa-miR-574-3p, hsa-miR-486-3p, hsa-miR-6724-5p, hsa-miR-27b-3p, hsa-miR-199a-3p, hsa-miR-1261, hsa-miR-4673, hsa-miR-4700-5p, hsa-miR-126-3p, hsa-miR-3189-5p, hsa-miR-6742-3p, hsa-miR-107, hsa-miR-1913, hsa-miR-3940-3p, hsa-miR-3692-3p,
hsa-miR-1912-3p, hsa-miR-4277, hsa-miR-3973, hsa-miR-4691-5p, hsa-miR-197-3p, hsa-miR-508-5p, hsa-miR-136-5p, hsa-miR-3179, hsa-miR-6869-5p, hsa-miR-1976, hsa-miR-34a-5p, hsa-miR-3913-5p, hsa-miR-873-5p, hsa-miR-615-3p, hsa-miR-6508-3p, hsa-miR-194-3p, hsa-miR-30e-3p, hsa-miR-27a-3p, hsa-miR-449a, hsa-miR-181d-3p, hsa-miR-423-3p, hsa-miR-103a-3p, hsa-miR-4667-3p, hsa-miR-149-3p, hsa-miR-887-5p,
hsa-miR-4685-3p, hsa-miR-92b-3p, hsa-miR-29c-3p, hsa-miR-4474-5p, hsa-miR-4482-5p, hsa-miR-4463, hsa-miR-4691-3p, hsa-miR-4258, hsa-miR-1911-3p, hsa-miR-4690-3p, hsa-miR-3198, hsa-miR-4684-5p, hsa-miR-6129, hsa-miR-4747-5p, hsa-miR-6890-3p, hsa-miR-4722-3p, hsa-miR-1249-5p, hsa-miR-1908-5p, hsa-miR-7703, hsa-miR-30c-2-3p, hsa-miR-381-3p, hsa-miR-4722-5p, hsa-miR-27a-5p, hsa-miR-6749-3p, hsa-miR-4436b-3p,
hsa-miR-383-3p, hsa-miR-449b-3p, hsa-miR-4478, hsa-miR-181b-5p, hsa-miR-6799-5p, hsa-miR-5189-5p, hsa-miR-212-3p, hsa-miR-942-5p, hsa-miR-2681-5p, hsa-miR-548ah-5p, hsa-miR-4697-3p, hsa-miR-4756-5p, hsa-miR-6512-3p, hsa-miR-4740-3p, hsa-miR-338-5p, hsa-miR-5088-3p, hsa-miR-215-5p, hsa-miR-196a-5p, hsa-miR-6782-3p, hsa-miR-1295b-5p, hsa-miR-3135b, hsa-miR-20a-5p, hsa-miR-5693, hsa-miR-8089, hsa-miR-1249-3p,
hsa-miR-200c-3p, hsa-miR-4728-5p, hsa-miR-4692, hsa-miR-6827-3p, hsa-let-7c-5p, hsa-miR-4287, hsa-miR-3609, hsa-miR-6773-5p, hsa-miR-5699-5p, hsa-miR-6825-5p, hsa-miR-196a-3p, hsa-miR-4313, hsa-miR-939-3p, hsa-miR-20b-5p, hsa-miR-217-5p, hsa-miR-199b-5p, hsa-miR-3616-3p, hsa-miR-766-5p, hsa-miR-3140-3p, hsa-miR-340-3p, hsa-miR-3130-5p, hsa-miR-204-5p, hsa-miR-1285-3p, hsa-miR-548c-3p, hsa-miR-26b-5p,
hsa-miR-5586-3p, hsa-miR-1-3p, hsa-miR-561-3p, hsa-miR-642a-3p, hsa-miR-4640-5p, hsa-miR-362-3p, hsa-miR-363-5p, hsa-miR-891a-5p, hsa-miR-520h, hsa-miR-378g, hsa-miR-431-5p, hsa-miR-6753-5p, hsa-miR-1178-5p, hsa-miR-3201, hsa-miR-93-5p, hsa-miR-8485, hsa-miR-128-3p, hsa-miR-6127, hsa-miR-4796-3p, hsa-miR-6722-5p, hsa-miR-6735-5p, hsa-miR-6133, hsa-miR-34a-3p, hsa-miR-1343-3p, hsa-miR-5186,
hsa-miR-6849-3p, hsa-miR-4734, hsa-miR-34b-5p, hsa-miR-520c-3p, hsa-miR-6797-5p, hsa-miR-130a-3p, hsa-miR-194-5p, hsa-miR-488-5p, hsa-miR-6859-3p, hsa-miR-939-5p, hsa-miR-6771-3p, hsa-miR-206, hsa-miR-24-3p, hsa-miR-9-5p, hsa-miR-6514-3p, hsa-miR-1305, hsa-miR-6860, hsa-miR-199a-5p, hsa-miR-218-5p, hsa-miR-924, hsa-miR-613, hsa-miR-4726-5p, hsa-miR-7702, hsa-miR-106a-5p, hsa-miR-526b-3p,
hsa-miR-132-3p, hsa-miR-627-3p
